Set: PRAZEPAM
Species: Homo sapiens
Database: Harmonizome dataset DGIdb Drug Targets 2026
Link: https://dgidb.org/results?searchType=drug&searchTerms=PRAZEPAM
Set type: drug
Association: protein-drug associations by data aggregation and curation
Measurement: association by data aggregation

Genes (22):
- GABRR2 (gamma-aminobutyric acid type A receptor subunit rho2)
- GABRR3 (gamma-aminobutyric acid type A receptor subunit rho3)
- GABRR1 (gamma-aminobutyric acid type A receptor subunit rho1)
- GABRG1 (gamma-aminobutyric acid type A receptor subunit gamma1)
- GABRE (gamma-aminobutyric acid type A receptor subunit epsilon)
- GABRD (gamma-aminobutyric acid type A receptor subunit delta)
- GABRB3 (gamma-aminobutyric acid type A receptor subunit beta3)
- GABRB1 (gamma-aminobutyric acid type A receptor subunit beta1)
- GABRG2 (gamma-aminobutyric acid type A receptor subunit gamma2)
- GABRP (gamma-aminobutyric acid type A receptor subunit pi)
- GABRB2 (gamma-aminobutyric acid type A receptor subunit beta2)
- GABRG3 (gamma-aminobutyric acid type A receptor subunit gamma3)
- TSPO (translocator protein)
- GABRA3 (gamma-aminobutyric acid type A receptor subunit alpha3)
- GABRA5 (gamma-aminobutyric acid type A receptor subunit alpha5)
- GABRA2 (gamma-aminobutyric acid type A receptor subunit alpha2)
- GABRA1 (gamma-aminobutyric acid type A receptor subunit alpha1)
- GABRQ (gamma-aminobutyric acid type A receptor subunit theta)
- GABRA4 (gamma-aminobutyric acid type A receptor subunit alpha4)
- GABRA6 (gamma-aminobutyric acid type A receptor subunit alpha6)
- NFE2L2 (NFE2 like bZIP transcription factor 2)
- AR (androgen receptor)
